Organism: Homo sapiens
Source: miEAA, NPInter mature

microRNAs (99):
hsa-miR-330-3p, hsa-miR-3666, hsa-miR-519d-3p, hsa-miR-655-3p, hsa-miR-892a, hsa-miR-1284, hsa-miR-548e-3p, hsa-miR-186-3p, hsa-miR-3190-5p, hsa-miR-3119, hsa-miR-148a-3p, hsa-miR-1911-3p, hsa-miR-376b-3p, hsa-miR-1285-3p, hsa-miR-377-3p, hsa-miR-651-5p, hsa-miR-2116-3p, hsa-miR-191-3p, hsa-miR-182-3p, hsa-miR-20b-3p, hsa-miR-4307, hsa-miR-659-3p, hsa-miR-212-5p, hsa-miR-3141, hsa-miR-223-3p,
hsa-miR-140-3p, hsa-miR-576-3p, hsa-miR-944, hsa-miR-541-3p, hsa-miR-383-5p, hsa-miR-1252-5p, hsa-miR-3074-3p, hsa-miR-154-3p, hsa-miR-3157-5p, hsa-miR-300, hsa-miR-488-3p, hsa-miR-1321, hsa-miR-636, hsa-miR-381-3p, hsa-miR-708-3p, hsa-miR-148b-3p, hsa-miR-525-3p, hsa-miR-185-3p, hsa-miR-126-3p, hsa-miR-505-3p, hsa-miR-23a-3p, hsa-miR-548f-3p, hsa-miR-22-3p, hsa-miR-16-1-3p, hsa-miR-589-3p,
hsa-miR-149-3p, hsa-miR-329-3p, hsa-miR-376a-5p, hsa-miR-302c-3p, hsa-miR-579-3p, hsa-miR-3120-3p, hsa-miR-875-3p, hsa-miR-1202, hsa-miR-4327, hsa-miR-210-3p, hsa-miR-4644, hsa-miR-218-1-3p, hsa-miR-129-5p, hsa-miR-1264, hsa-miR-933, hsa-miR-23b-3p, hsa-miR-548b-3p, hsa-miR-548a-3p, hsa-miR-93-3p, hsa-miR-506-3p, hsa-miR-3168, hsa-miR-106b-3p, hsa-miR-4270, hsa-miR-524-3p, hsa-miR-548g-3p,
hsa-miR-485-3p, hsa-miR-4306, hsa-miR-129-2-3p, hsa-miR-323a-3p, hsa-miR-367-3p, hsa-miR-3065-3p, hsa-miR-526b-3p, hsa-miR-362-3p, hsa-miR-548t-5p, hsa-miR-34a-3p, hsa-miR-491-3p, hsa-miR-130a-3p, hsa-miR-153-3p, hsa-miR-106a-3p, hsa-miR-450b-3p, hsa-miR-493-3p, hsa-miR-92a-1-5p, hsa-miR-195-3p, hsa-miR-578, hsa-miR-194-5p, hsa-miR-497-3p, hsa-miR-656-3p, hsa-miR-376a-3p, hsa-miR-1305

microRNA set: ISCU
